TWIST1 (twist family bHLH transcription factor 1)
Homo sapiens, ChIP-Atlas target genes

Method: ChIP-seq peaks within 1 kb of the transcription start site, averaged over public experiments; at most 1,000 genes are listed

Genes ranked by mean peak score (1000):
PCOLCE OLFML1 DAND5 SVEP1 PCGF1 DENND2B SERPINF1 NID2 TRIL XPNPEP2 PHLDB1 COLEC12 FOXP1 MCC GLT8D2 SORBS3 ADA2 OGG1 MXI1 MVP CBFA2T2 NDUFS2 OLFML3 TWIST1 TBCC
BICRAL MFAP4 LAMB1 PTGS2 MXRA8 GPSM1 EMILIN1 FABP6 TMEM119 S1PR2 DLC1 RSU1 CLMP TCF12 EIF4A3 HAPLN1 WNT16 MRPL34 TRPM1 TANC1 TEAD3 SNAI2 SASH1 TMEM51 DUSP10
SLC45A4 RAB30 SYNPO CHRDL2 CTBP2 CLN6 NDRG2 FAP CDC42EP5 NAB2 SERTAD4 HSD17B7 DPT ZBTB18 NFATC4 TSKU LRRC15 BNC1 TOR1A ID3 FGGY MFAP2 CD63 EFNB3 AHNAK
LIMA1 RGS3 PTPN14 LVRN ZFP36L1 LRRC69 OGDH BCL2L13 ENG P2RX6 ELOVL5 NBL1 MED26 DISP1 MRC2 FAM163B NFIB SACK1E NCKAP5L MACF1 ETFDH C4orf46 SGCD WFIKKN1 SUPT5H
STRA6 SP7 PCBP4 AMBP CYP19A1 VGLL4 GNAI2 BACH1 SGCE PEG10 ZNF383 ZNHIT1 PLOD3 DLL3 ANPEP GRIK2 PPP1R37 PPFIBP2 WDR74 BARD1 SRSF1 PDE4D CUL5 WNT5B NECTIN3
TBC1D16 MCM3 FIGN CRYBB1 PTPN13 PLPP3 DDR2 CCDC28B PREX2 EFCAB10 NID1 CRYBG3 WBP1L TARBP2 LRP11 GBA1 RADIL RASL12 TAGLN3 HERPUD1 UTRN KANK2 C9orf85 ABHD17B CTSK
DHTKD1 HEMK1 TCF3 FHOD1 ELK4 AGAP3 CGN RHOV COLQ HOMEZ ALX4 TMEM200B WDR86 TAC1 POMT2 GSTZ1 RUNX1T1 MICA TMEM59L FRMD4A PITPNC1 RIC1 TATDN2 BRMS1L MCMBP
MARVELD1 NF1 PELO ITGA1 PRR14 CREB3L2 DNMT3A CILP S100A4 SIN3A TAMALIN PDCL3 ATL2 TYROBP EGF LSS FMN1 DAB2 SLC35E2B SAMD4A TMPPE GLB1 CAMK2N1 ZCCHC24 HMGB1
ZNF799 SEC14L6 TRAFD1 UBOX5 FASTKD5 CEP63 ANAPC13 LCNL1 GSTA4 DNAJA2 PI15 MOV10L1 MYADM LBX2 ASXL1 NUMBL MUSTN1 IL17RB FBLIM1 CHDH VPS54 TEX261 COL17A1 TNFAIP8 BCAR3
FLI1 GTF3C2 ANKRD18B PDE8A ARHGAP4 SCML4 GALNT15 FCGRT THAP1 PIP4P1 RIOK2 SEPTIN9 CPEB4 ZNF106 CNOT3 RCC2 SEC14L1 MMP2 ANXA6 HS3ST3B1 ZFP91 FAM13A PCDH1 FBLN5 TGIF1
HDAC7 ITM2C AKAP19 SETX RTN4 CRYBA1 INKA1 COL16A1 MAST2 SERPINE1 LUM UGP2 SP110 ZNF491 KCTD6 INTS9 HMBOX1 LY86 PRKAA1 TMEM69 HSCB CHEK2 PACS2 VKORC1 KRTCAP3
SLC35E2A KMT2A SLC5A10 RIPOR3 AKR1C4 TMX4 CAMSAP3 ZNF384 POLR3A TPBG NOMO3 HAS2 RCOR2 TPT1 EPC1 BDNF NOMO1 FYN PRIM2 ADAM33 SDC1 MDM2 LSM14B CDH11 HNRNPL
PDCD4 CSNK1A1 SIX5 CUL3 FAM234A C6orf89 CCAR2 RSL24D1 AMIGO3 PSD3 FAM180B COL1A2 COXFA4 NFATC1 TGFB3 SLC25A13 UPP1 SLC7A8 MAT2A CASP4 LYRM1 DCUN1D3 PRDM2 STK38 PIN4
ATP5F1A NBPF15 ZNF48 ERCC1 SMG9 SIPA1 UBE2T TRAPPC6A BLOC1S3 BSN PDCD1LG2 LUC7L2 MBIP ARL17B ARL17A NDUFA12 NEUROD1 DCANP1 MTHFR CHD7 OST4 PKM STX18 BBS9 ZSWIM9
LIG1 UBA52 SH3BP4 ALMS1 SULF2 QRICH1 SKIDA1 PGRMC1 ENO2 H4C4 C1orf74 SOX5 ALDH7A1 GGT7 B4GALT1 SLC66A3 USPL1 SULF1 BLM LASP1 IFNGR2 CXXC1 ATP8A1 EPHA7 CDK15
SLF2 PGAP4 SIRT4 CLASP2 RRS1 ABCF1 CRY2 LZTS2 CACNA1C PODN RGPD6 KCNA1 KXD1 MRPL48 TTYH2 AXL MTMR2 MLEC MYOM3 NEK2 CTSS YES1 SPTY2D1 FLNC SERPINI1
PDCD10 HMGN2 PPP1R11 ZNF414 HNRNPA0 XPOT ALX1 SPAG7 FBXO33 KLF13 DBT AGPAT3 GAP43 DNAJA1 RTKN ING5 APTX CDK2AP1 P4HA1 RBIS S100A13 CHTOP KICS2 PLAC8 ADAMTS6
THSD4 WBP2 DOK4 ORAI3 MYBPH NOMO2 MRPL33 CRTAP CACNB4 CDPF1 POU2F1 SHCBP1 PAX6 TMEM45A CCNF TNPO1 FAM25G FAM25C RBM6 SAA2-SAA4 SAA2 SGMS2 LARS1 LRPPRC HHEX
TSTD2 NCBP1 MYBBP1A FYB2 HCN1 MAP2K4 ATF3 NCOR2 RPS29 ODAD1 TTPAL MKLN1 YTHDC1 CLDND2 DDX1 C11orf65 EEF1A1 TRMT1L SWT1 FHL2 SYVN1 PTPRJ PUS7 TPRKB SEC62
UFSP2 TMPRSS9 CRACR2A ARHGAP35 DLGAP1 UGCG ST20-MTHFS EIF4B RNF111 SH3TC1 BTG1 CLSPN CTCFL LBR CCDC34 MPP2 SMPDL3A ADAMTS10 PDGFRB ABCA12 SH2B2 SRSF4 LSM5 ZBTB25 ZBTB1
TNNI2 MRLN ACSS1 RGMA ZEB2 PROM1 EPB41 METTL8 DCAF17 ITGA11 BEND3 UBE2D3 EPB41L3 PTPN1 GGCX SLC3A2 SH3PXD2A FNIP1 MPG CLEC1A FOSL2 ZNF576 IRGQ YAF2 VWA5A
MBD3 PBK RABEP2 ABCF3 TRAPPC4 RPS25 TRA2B COMMD10 SYNRG ARMC5 PFKM SRPX RTL1 BRAF LECT2 SFTPB ATOH8 PRMT6 SEPTIN11 UACA AFF1 LIN28A GLI3 PTPRN2 STRN4
PUM1 GPSM3 H4C16 DENND4B RPP38 ZSCAN23 LRRN4CL ACVR1 ASB1 NAP1L1 PCYT1B KCNC3 TGFBR2 RBFOX2 ARHGAP24 PKD1 GSTP1 ZNF451 YTHDF2 KAZN GLCCI1 CAPRIN2 WTAP SOD2 TCEAL8
PIMREG HINT2 DDAH1 DMTF1 MRPL38 DENND2D SELENOF HS2ST1 VPS9D1 ZNG1E ZNG1C VPS13C CASTOR1 HIF1A ACTB KMT5C PGAP2 MARCHF7 SUCO PPP1R3D FAM217B TIMCC TAF12 STAG1 GFPT2
HDC LTBP4 FKRP NDUFA6 SLC26A6 PMVK CACNB3 EHBP1 CDC14A ATAD3A KAT6A MRGPRX3 MORF4L1 GLI2 ECT2 ABCC10 TEC ZNF254 PREX1 FAM110A PDXP TTC23L GRPEL2 DUSP28 ANKMY1
MAP3K7CL ZDHHC17 RBBP6 PES1 UCHL5 RO60 SRSF10 KIF6 LMAN1 UBE2S PDE7A RAP2C SRRT SPEG PRDM7 USF1 TNRC18 SPRED2 BSDC1 KAT7 EEF1AKMT4-ECE2 EEF1AKMT4 ALG3 RAMP2 MTMR3
NPTN ARSG ZNF165 EIF4H HNRNPD PLBD2 ACYP2 RNF4 ZNF335 BCLAF1 MARCKS KCNIP4 CASTOR2 TUBB4B NUDT4 OAZ3 MRPL9 GRK5 PTRHD1 CENPO CLTC ISG20 TTC39A MSL2 CAPG
PRKCI TUSC2 STYX ITGB8 RAB3A FGFBP2 CREBL2 COL11A1 CTTNBP2 SMIM13 PAMR1 GAS2 HNRNPH3 LRRN1 DNAJC1 CABLES1 PCIF1 UBE2L3 ZNF253 ATP6V1B2 PCBP1 PPM1K SRSF11 MLLT11 CDC42SE1
NPM1 RPS6KA2 TTC21B METTL16 MAOA MINAR2 SAMTOR ASB13 TSEN34 LIMK1 NHLRC2 DCLRE1A RPL12 PRR3 LRSAM1 CHMP3 PRICKLE2 RABGAP1L ZNF407 PGM2L1 HNRNPA3 CCDC9 PICALM TMEM18 SMARCA5
NUDT15 MZF1 BOD1 ZFAND1 SUMO2 ACSF2 RBM48 PEX1 IFFO2 PRDM10 SPDYE14 SPDYE10 USP3 DAAM2 ZNF641 PODNL1 MTCH1 DUS3L PNO1 CNPY3 CBX5 TM9SF4 MATR3 NARF CDC42EP4
PIGV LOC389831 HMGCL COPZ1 TBX4 SEC63 PBLD LIMCH1 GAPVD1 SLC26A2 DYNC2I2 CXXC5 SPPL2B LSM7 UBA6 FZD2 RAB27A PCSK5 DSE ST3GAL5 RAD9A ZNG1F COMMD3-BMI1 COMMD3 FANCL
AZIN1 ZC3H4 PRORP PPP2R3C EIF5A2 ALDOA TBL1XR1 AKAP1 NFYC HOXD12 PUM2 EIF3B CABP7 MYO1B ZC3H11A EIF3C MND1 THOC5 BHMT2 TCN2 DPYSL2 NUP107 ARK2N NBN SDAD1
ADNP USP9X RPGRIP1L FTO DMRTA2 GPX1 ZCCHC8 USP22 CARHSP1 UPF3A SNRPA ACTMAP DR1 TRAF4 SETD2 DEDD DNAJC12 MAP2K3 ZNF114 GBE1 ARRB2 THPO GFUS TAX1BP1 FAXDC2
RAB4B ZNF140 VARS1 RNF130 EHMT2 C2 SIPA1L1 SLC19A2 AKT1S1 F3 MSX1 SPECC1 VPS26C SRP9 ANKRD10 SCAF4 DCN POLDIP3 NACA POT1 UBQLN4 PCNX4 PLEKHG2 KANSL1 LRPAP1
PYROXD2 NDUFAF3 DALRD3 GTF2I RPRD2 POLG BCAT1 AP3D1 MTHFD2 AAAS RASGRP3 MIEF1 OPRD1 GALT LDAH CC2D1B ABCA9 SCAND1 CRKL MOB4 FADS2 FADS1 ZC3H6 TRERF1 KBTBD3
ITGB3BP EFCAB7 AASDHPPT PLEC GTF3C4 DDX31 SREBF2 IFT74 CYRIB GART ZMYND8 NRG1 NAV2 TRAPPC2L GALNS DERA KCP TSLIG3A DHPS RAB34 ARHGAP5 FAM86B2 FGFR1 TMEM116 ERP29
ZNF785 FMC1-LUC7L2 FMC1 CAPZA2 FOXRED2 RFTN2 SLC25A25 NAIF1 BRAT1 ZMYND11 ZBED6 IKZF4 NDRG1 JUND LAMTOR2 EMILIN2 TMEM255B ZNF592 TEX22 HNRNPDL GNAL ENOPH1 CCDC12 ERGIC1 GBP6
TMEM209 PSMD8 REXO1 CHN1 KLF16 ANAPC10 ABCE1 TMTC4 SFSWAP TREX1 GPD2 MIB2 PPP2R3A PARP16 MCL1 RABAC1 CCNB1 CCM2 TDRKH SQLE TRIP4 NDUFB6 SNW1 DDX59 WDR26
SERPING1 RPS19 SLC40A1 SMARCC1 KLHL5 FOXN2 CDCA7L SLC25A51 DNAJC30 BUD23 DDX11 QTRT1 SLC1A5 TSC22D1 EXOSC5 BCKDHA TMED10 RBM12B CYB561A3 KAZALD1 P2RX7 MMADHC APBB2 TFAP4 DNM3
MRTO4 EMC1 MTIF3 CC2D2A RARRES2 SEPHS1 ACIN1 MAP4 SDHAF2 CPSF7 EEIG2 ZNF333 COMMD6 ABCB8 HNRNPR TUBA1B ATP2A2 KBTBD2 SNRPD2 QPCTL LOC101928841 WDR4 SIMC1 NEXN ZNF700
